Increased Skeletal Muscle Mass MP:0004818
Mus musculus, Enrichr library MGI Mammalian Phenotype Level 4 2024

Set type: genes associated with a phenotype
Resource: http://www.informatics.jax.org/

Genes (11):
- Adamts10 (ADAM metallopeptidase with thrombospondin type 1 motif 10)
- Dmd (dystrophin, muscular dystrophy)
- Sgcg (sarcoglycan, gamma (dystrophin-associated glycoprotein))
- Pcsk1 (proprotein convertase subtilisin/kexin type 1)
- Fbn2 (fibrillin 2)
- Adgb (androglobin)
- Clcn1 (chloride channel, voltage-sensitive 1)
- Mstn (myostatin)
- Dnm2 (dynamin 2)
- Synm (synemin, intermediate filament protein)
- Inpp5k (inositol polyphosphate 5-phosphatase K)
